GO term: microtubule binding
Organism: Saccharomyces cerevisiae S288C
Source: Gene Ontology annotations
Aspect: molecular function
Evidence codes: IBA biological aspect of ancestor; IDA direct assay; IEA electronic annotation; IMP mutant phenotype; IPI physical interaction; ISS sequence or structural similarity
Binding to a microtubule, a filament composed of tubulin monomers.
Identifier: GO:0008017
Parent terms: is a tubulin binding
Child terms with annotated genes: microtubule plus-end binding (15); microtubule minus-end binding (2); microtubule lateral binding (1)

Genes annotated directly (30):
- ALF1 (Alf1p): enables, IDA PMID:9885248
- ASE1 (Ase1p): enables, IDA PMID:12591913; IEA; IBA
- ASK1 (Ask1p): contributes to, IDA PMID:15664196; IDA PMID:16777964
- BIK1 (Bik1p): enables, IDA PMID:9398684
- CRN1 (coronin): enables, IDA PMID:9885246
- DAD1 (Dad1p): contributes to, IDA PMID:15664196; IDA PMID:16777964
- DAD2 (Dad2p): contributes to, IDA PMID:15664196; IDA PMID:16777964
- DAD3 (Dad3p): contributes to, IDA PMID:15664196; IDA PMID:16777964
- DAD4 (Dad4p): contributes to, IDA PMID:15664196; IDA PMID:16777964
- DAM1 (Dam1p): contributes to, IDA PMID:15664196; IDA PMID:16777964 | enables, IDA (occurs in DASH complex) PMID:15664196; IDA PMID:16777964
- DUO1 (Duo1p): contributes to, IDA PMID:15664196; IDA PMID:16777964
- ELP2 (Elongator subunit ELP2): enables, IDA PMID:25960406
- FIN1 (Fin1p): enables, IDA PMID:17173039; IMP PMID:17804403
- HSK3 (Hsk3p): contributes to, IDA PMID:15664196; IDA PMID:16777964
- IRC15 (Irc15p): enables, IDA PMID:19285398
- KAR3 (Kar3p): enables, IDA PMID:11387196; IDA PMID:17382884; IDA PMID:22734002; IEA; 1 more
- KIP2 (Kip2p): enables, IEA; IBA
- KIP3 (tubulin-dependent ATPase KIP3): enables, IEA; IBA
- NDC80 (kinetochore-associated Ndc80 complex subunit NDC80): contributes to, IDA PMID:17195848
- NIP100 (Nip100p): enables, ISS PMID:9658168
- NUF2 (kinetochore-associated Ndc80 complex subunit NUF2): contributes to, IDA PMID:17195848
- SHE1 (She1p): enables, IDA PMID:23142046; IEA
- SMY1 (Smy1p): enables, IEA; IBA
- SPC105 (kinetochore-microtubule binding complex subunit SPC105): enables, IDA PMID:19893618
- SPC19 (Spc19p): contributes to, IDA PMID:15664196; IDA PMID:16777964
- SPC24 (kinetochore-associated Ndc80 complex subunit SPC24): contributes to, IBA
- SPC34 (Spc34p): contributes to, IDA PMID:15664196; IDA PMID:16777964
- STU1 (Stu1p): enables, IDA PMID:12058056; IMP PMID:12058056; IBA
- STU2 (Stu2p): enables, IMP PMID:11553724; IBA
- VIK1 (Vik1p): enables, IDA PMID:17382884; IDA PMID:22734002; IEA

Genes annotated directly: enables, IEA (4):
BIM1, CIK1, CIN8, KIP1

Genes annotated directly: enables, IBA (4):
- CDC31 (centrin)
- DNM1 (dynamin-related GTPase DNM1)
- MGM1 (dynamin-related GTPase MGM1)
- VPS1 (dynamin-like GTPase VPS1)

Complexes and other annotated entities (3):
- DASH complex: enables, IPI PMID:18460602
- NDC80 complex: enables, IDA (occurs in kinetochore) PMID:39485274
- Spc105 complex: enables, IDA PMID:19893618

Further genes annotated to more specific terms (5):
NDL1, SPC72, SPC98, PAC1, SPC97
